GO term: response to intra-S DNA damage checkpoint signaling
Species: Schizosaccharomyces pombe
Database: Gene Ontology annotations
Description: A process that occurs in response to signals generated as a result of intra-S DNA damage checkpoint signaling.
Identifier: GO:0072429
Synonyms: intra-S DNA damage checkpoint effector process; response to signal involved in intra-S DNA damage checkpoint
Parent terms: is a response to DNA damage checkpoint signaling
Aspect: biological process
Evidence codes: IMP mutant phenotype

Genes annotated directly (1):
- dna2 (DNA replication endonuclease-helicase Dna2): involved in, IMP PMID:22682245
